Organism: Homo sapiens
Source: ChEA3 tissue library, lung
Content: genes co-expressed with the factor in samples of this tissue

Co-expressed genes (300):
RBL2, RNF149, MTM1, ARHGAP30, PTPRC, AC013264.1, LCP1, CD8B2, ERAP1, PTPN22, STK17B, ARHGEF6, HCLS1, EMB, JAML, SLA, FGD3, ARHGAP9, EFCAB14, SARAF, TRAF3IP3, ARHGAP45, IKZF5, TNKS2, DDX3X,
DENND1C, MYO1F, CD53, ARAP2, TBC1D10C, SPATA13, CD8B, ITGA4, ITGAL, DOCK11, RASA2, PNRC2, NSMAF, CD8A, ATXN7, BTN3A3, CCR5, GIMAP1-GIMAP5, SASH3, BTN3A1, SERINC1, STAT4, GIMAP6, SELPLG, LYSMD3,
TAGAP, LAPTM5, LCP2, ADGRE5, IL10RA, CORO1A, PARP8, ARHGEF3, CYFIP2, KLRC4-KLRK1, TOR1AIP1, RASAL3, SAMSN1, LSP1, DOCK8, ZBTB1, GIMAP4, PTPN6, ZAP70, AC078899.3, APOBEC3G, FBXL5, RIPK1, RP3-468K18.5, IFIT5,
CELF2, WAPL, ITSN2, PIK3R5, TRAC, APBB1IP, DOCK2, CD2, KBTBD8, CISH, PTPRCAP, PSTPIP1, SNX20, GIMAP1, MRPS36P1, RCSD1, MBP, TRBV5-8, SLAMF7, MOAP1, NR4A2, VCPIP1, FCRL6, ITGB7, ERCC5,
LRRFIP1, WNT1, RIPK3, RAB27A, PPP2R5C, LCK, RGL4, CXCR3, IKZF1, GZMM, CYTH4, CTB-133G6.1, PTPRE, CD3E, RAC2, GNGT2, RP11-159H3.1, TOMM20P2, RAPGEF6, ZKSCAN4, GPR174, RESF1, NLRC5, RPS15AP38, RPS6KA1,
ITGB2, GZMH, LNPEP, FAS, TMEM243, EVI2A, GZMK, RP11-693N9.2, OR1R1, SP4, ARHGAP25, CXCR4, ABCD2, TRIM21, NDEL1, PPM1M, RPL23AP50, B3GNT2, SIT1, TRBC2, GPR68, RASSF5, CD101, FEM1C, GBP3,
BTG2, UBL3, SACM1L, PABIR1, ARHGAP15, THEMIS, CCL4, TXNIP, UBE2D3, AGTPBP1, GYG1P1, AKTIP, ENPP4, IL16, TRBV11-3, PARVG, EVI2B, CLEC2D, ZFP36, ICAM3, KLRK1, PTK2B, CASP1, AOAH, SELL,
TMC8, CD3D, CLK1, CTC-559E9.13, HERPUD2, EGR2, NCKAP1L, RP11-419M24.4, LIME1, MYO1G, ZNFX1, TMEM273, GIMAP5, NFKBIZ, CERT1, BMAL1, MDFIC, PARP9, ABI3, SUB1P4, PDE4B, RP11-75L1.2, DAZAP2, KLF12, IL18RAP,
TRAV12-2, KCNAB2, FOS, USP25, LEPROTL1, TRAJ42, STK10, PTPN7, GLIPR2, TRAT1, DENND2D, RP11-361F15.5, NONOP2, PNPLA8, GAB3, SMCO2, RP11-158L12.2, GPR171, RPL12P43, RPL21P103, RP11-299J3.6, CD3G, SEC24B, EIF4E3, GIMAP7,
KLF6, TRAJ8, RASGEF1B, RPL36AP55, TENT2, MYD88, IL7R, DCAF5, GZMA, TMF1, MSN, RPL23AP16, RPL38P3, SNRK, CYTH1, SEPTIN1, CXorf65, CHD1, IFITM1, TRMT112P3, FCMR, CTSO, CD5, PIGA, SLC25A46,
MIER1, CYRIB, DDX3Y, GMIP, PYHIN1, SCML4, SH2D1A, SP140, RNF139, CCR2, MVB12B, OSBPL11, ADCY7, EXOC8, DEF6, LY75, SPN, DNAJB14, AL109927.1, TRBC1, GGA2, PAG1, NOP56P3, INPP5D, GVINP1,
ADGRG5, NKG7, MCUB, TRAV38-2DV8, GIT2, IKZF3, UBASH3A, GTF2B, BCL11B, CXCR6, KLRG1, LPXN, NEK7, PVRIG, FASLG, GBP5, JAK1, TMC6, RGS19, IL27RA, EXOC2, DENND1B, PPWD1, SLC46A3, RP11-739N20.3

Transcription factor: ZNF597 (zinc finger protein 597)
